Organism: Homo sapiens
Source: Harmonizome dataset COSMIC Cell Line Gene CNV Profiles
Set type: cell line
Association: gene-cell line associations by copy number variation of gene across cell lines
Measurement: copy number variation by microarray

Low copy number (5):
- LOC439994
- NUTM2A-AS1 (NUTM2A antisense RNA 1)
- PRKN (parkin RBR E3 ubiquitin protein ligase)
- STS (steroid sulfatase)
- HCG4B (HLA complex group 4B)

Gene list: NEC8
A immortal human testis-derived cell line cell that has the characteristics: Embryonal carcinoma, testis. (Cell Line Ontology, CLO_0051391)
